# Respiratory Syncytial Virus Infections

Organism: Homo sapiens
Source: Harmonizome dataset HuGE Navigator Gene-Phenotype Associations
Set type: phenotype
Association: gene-phenotype associations by automated GWAS curation
Measurement: genetic association by text-mining

Genes (225):
TNFRSF1A, SLC22A4, CD28, CXCR3, CCL25, DPP10, FCER2, TGFBR1, NFKB2, IL6R, VIP, P4HA2, HAVCR2, PHF11, IL27, TYK2, JAK2, CXCL13, CYSLTR1, CD80, IL19, NGF, TBX21, MUC5AC, JAK1,
IKBKB, MUC1, CCL4, SCGB3A2, IL5, CCL18, IL12RB2, PRF1, FCER1A, GC, IL2RG, PTGIS, CXCL14, SOCS2, IL16, IL11, TLR3, IFNAR1, RAD50, NOS1, CXCL6, IFNL3, SFTPA1, IL13RA2, TACR2,
IRF5, ICAM1, MUC5B, IL13, TLR7, IL20, IFNGR2, CCR5, SLC22A5, ARG1, IL15RA, CYBA, TLR5, CCL13, CXCL2, NOS2, CCL19, CXCL16, CX3CR1, IL12B, C3, IFNA1, MBL2, IFNA13, IFNA2,
CCL8, VDR, PDLIM4, C5, TGFB1, MS4A2, FOXP3, TLR8, ADRB2, IL1A, IL13RA1, NR3C1, CCL22, CD14, IL18R1, IL1R2, STAT6, CCL23, CHUK, CSF3, CD40LG, PPBP, FOS, IL2RA, CCL7,
STAT5A, IL21, CASP1, IL9R, IL27RA, CDH1, CXCL3, IL24, CTLA4, TAC1, CCL5, CCL28, CCL27, IL10RB, KLRC2, LTA, STAT3, ADAM33, CCL24, SFTPA2, CCL15, PSMB8, MUC2, IL6, CHIA,
CCL16, PF4, STAT4, IFNA8, IRF1, GNLY, PECAM1, CSF3R, SCGB1A1, IL4, CCL2, ELP1, EDN1, CXCL9, CXCR2, TLR9, VCAM1, CSF2, IFNG, IL2, SELL, TLR6, IL4R, IL1RN, SOCS3,
SFTPB, NPSR1, CXCL5, HDC, NCF2, HAVCR1, CXCL1, IRF9, SFTPC, CXCL8, TLR10, MUC7, TLR4, TLR2, GZMA, GZMB, CD86, ITGB2, SELE, IL7, CCR2, IL12A, TACR3, TAP1, IRF3,
IL15, IL26, CCL17, CCR3, IL17RA, IFNGR1, IL18, SFTPD, LTF, TLR1, MUC4, ISG15, CCL26, NOD2, CD209, IFNA5, PTGS2, NFKBIA, IL1R1, CCL1, CCL14, IL1B, CD40, IL23R, CCL11,
IL22, IL9, IL2RB, IFNA14, IRAK4, TNF, HNMT, TGFB2, IFI27, IL10, IFNAR2, IL17A, ALOX5, NGFR, STAT1, IL5RA, GATA3, IL10RA, IFNA6, IL3, TNFRSF1B, IFI44, IL12RB1, JUN, TAP2
